Organism: Xenopus tropicalis
Source: Gene Ontology annotations
Aspect: cellular component
Evidence codes: IBA biological aspect of ancestor; IEA electronic annotation

Genes annotated directly (2):
- det1: part of, IBA
- rbx1: part of, IBA

Genes annotated directly: part of, IEA (7):
- anapc11 (anaphase promoting complex subunit 11)
- cul3 (cullin 3)
- cul5 (cullin 5)
- cul4b (cullin 4B)
- cul4a (cullin 4A)
- cul2 (cullin 2)
- cul1 (cullin 1)

Further genes annotated to more specific terms (135):
dcaf8 fbxl16 cacybp lztr1 LOC116406484 fbxo25 dcaf11 ambra1 cdc26 spsb4 klhl35 wdtc1 fbxo9 lrrc58 anapc15 dcaf1 klhl18 klhl22 anapc4 appbp2 klhl5 anapc16 klhl23 fbxo4 loxl2
anapc13.2 rnf7 klhl41 cdc16 fbxw4 enc1.2 kbtbd2 zer1 klhl2 dtl enc1 klhl15 anapc1 zswim8 fbxl20 cdc20 arih1 crbn klhl28 dcaf5 dcaf15 nccrp1 klhl30 LOC101730219 anapc5
kbtbd7 klhl13 cks1b LOC100496285 dda1 fbxl15 klhl32 dcaf4 trpc4ap LOC108645757 fbxo42 dcaf13 spop LOC100489862 ipp cul9 fbxo27 LOC100497319 kctd10 fbxo2 klhl26 tmem183a fbxl5 klhl7 ccnf
ddb2 klhl8 klhl10 dcaf6 klhl24 skp1 fzr1 LOC108644504 kbtbd8 fbxo32 fbxo31 klhl38 anapc10 spsb3 ube2s fbxo15 klhl29 LOC116408780 cdc20b cdc27 XB5919442 LOC100496167 ercc8 zyg11b keap1
dcaf17 dcaf10 fbxo44 dcaf12 LOC100494013 cdc23 klhl40 kbtbd3 tnfaip1 kctd17 fbxw5 klhl21 zswim5 spsb1 klhl4 LOC116408778 fbxl7 skp2 mad2l2 LOC100492437 zswim4 kctd5 fbxo45 anapc13 anapc2
zswim6 klhl36 anapc7 btrc klhl6 klhl25 kctd2 klhl11 kbtbd12 gan

GO term: cullin-RING ubiquitin ligase complex
Any ubiquitin ligase complex in which the catalytic core consists of a member of the cullin family and a RING domain protein; the core is associated with one or more additional proteins that confer substrate specificity.
Identifier: GO:0031461
Synonyms: CRL complex; cullin complex
Parent terms: is a ubiquitin ligase complex
Child terms with annotated genes: anaphase-promoting complex (26); SCF ubiquitin ligase complex (37); Cul2-RING ubiquitin ligase complex (9); Cul3-RING ubiquitin ligase complex (48); Cul5-RING ubiquitin ligase complex (4); Cul7-RING ubiquitin ligase complex (1); Cul4-RING E3 ubiquitin ligase complex (26)
